Cell type: Splat_368, allen brain
Species: Homo sapiens
Database: Human Reference Atlas ASCT+B tables
Located in: brain
Organ: allen brain
References: Siletti, Kimberly et al. 2022. "Transcriptomic diversity of cell types across the adult human brain." bioRxiv. https://doi.org/10.1101/2022.10.12.511898; https://doi.org/10.1101/2022.10.12.511898

Gene markers (4):
EBF1, EBF3, SNHG14, TCF7L2
